GO term: response to interleukin-18
Species: Macaca mulatta
Database: Gene Ontology annotations
Description: Any process that results in a change in state or activity of a cell or an organism (in terms of movement, secretion, enzyme production, gene expression, etc.) as a result of an interleukin-18 stimulus.
Identifier: GO:0070673
Synonyms: response to IL-18
Parent terms: is a response to cytokine
Child terms with annotated genes: cellular response to interleukin-18 (6)
Aspect: biological process
Evidence codes: IEA electronic annotation

Genes annotated directly (1):
- NXPE3 (neurexophilin and PC-esterase domain family member 3): involved in, IEA

Further genes annotated to more specific terms (6):
- IL18RAP (interleukin 18 receptor accessory protein)
- IL18R1 (interleukin 18 receptor 1)
- PIK3R1 (phosphoinositide-3-kinase regulatory subunit 1)
- PDGFB (platelet derived growth factor subunit B)
- AKT1 (AKT serine/threonine kinase 1)
- IL18 (interleukin 18)
